Gene set: gastrocnemius
Species: Homo sapiens
Database: Harmonizome dataset TISSUES Text-mining Tissue Protein Expression Evidence Scores
Description: The largest and most superficial muscle of the calf of the leg arising by two heads from the condyles of the femur and attaching to a tendon that becomes part of the Achilles tendon. (BRENDA Tissue and Enzyme Source Ontology, BTO_0000506)
Set type: tissue
Association: protein-tissue associations from automated text-mining of biomedical literature
Measurement: association by text-mining

Genes (418):
CS, FBXO32, INS, UCP3, MSTN, EIF4EBP1, PFKM, EIF4G1, IGF1, DNAH8, MYOG, MYOD1, YIPF1, EIF4E, PYGB, PYGL, PYGM, MYBPC1, RPS6, SOD2, MTOR, HK1, DMD, UCP2, HK2,
ZFPM1, AKT1, DYSF, HADH, EIF2B5, MB, CAPN15, MDH2, TRIM63, MDH1, UCP1, TFAM, ATIC, LPL, PKLR, RPS6KB1, IRS1, MYH6, PPARG, PPARGC1A, GPX1, PKM, LEP, INSR, GPX4,
CAT, GPX5, BAG2, DCD, FIS1, FOXO1, PAX7, SLC27A1, MYH4, MYF5, CTRL, MYF6, CASQ1, CKM, CSN1S1, TTN, EEF2, ATP2A1, MED18, TBC1D4, ACHE, NTF3, NOS3, EIF2S1, DDIT4,
PIK3C2A, ENO3, NGDN, ALB, NGF, COX4I1, HADHA, MIS18A, FAM151B, RING1, RDH11, AK1, BCHE, FOXO3, HYLS1, USP2, USP19, SLC25A44, UBE2H, IL6, HSPA4, ASAH2, TBC1D1, RPTOR, GOLGA7,
ACKR1, FABP3, CD36, CTSD, DEPTOR, CAPN3, FBXO22, SLC16A4, CALCA, SIRT1, KNG1, UROC1, STK11, BMP2K, GDNF, MUSK, SLC16A3, OSTN, IGFBP5, UTRN, NR3C1, HSPB3, GAPDH, GAST, VEGFA,
FLT1, TNF, ANKRD2, MMP2, GOT2, ACP3, EIF4ENIF1, MCM8, PDP2, IGFBP3, FGF2, GNE, IDH2, APOBEC2, PLIN5, MRRF, WT1, CASQ2, MYL1, MTMR4, BAX, SELENON, CASP3, CNTF, NETO2,
TPI1, BAG1, PPARA, HSCB, CAMP, PXMP4, ACTB, ATG12, MYRF, IGFBP1, SORBS3, MGAM, G6PD, TNNT3, SPPL3, MYOT, AMPD1, CTSB, TSPAN7, XG, ACTG1, ALPG, ALPL, SHD, ALPP,
CTSL, DAG1, DNAJC22, LDHA, SCARB2, GSR, AMPD3, RCAN1, HSF1, ACE, PRKAG3, FKRP, DNER, VDAC1, CST7, PLIN4, CAV3, SCARB1, NEB, RYR1, GCG, NRF1, SGCA, ANO5, TBL1X,
PVALB, ARL2BP, NOTCH1, MRPL58, NAAA, STRADA, CTSS, ATP2A2, TAC1, SCN4A, RRAGC, CACNA1S, HSPB7, BDNF, RNF216, CPN1, TSC2, FBXO40, SNAP23, TPM1, MFN1, ACACB, MMP9, IGHMBP2, F2,
GAMT, TBL1Y, USP20, FST, AARS1, LIPE, MPO, ACVR2B, RBFOX2, ANGPT1, DCN, SNX10, PABPN1, TSPO, TLL2, SLC38A2, PPP1R1A, GLB1, HBA2, MLX, GRHL1, PPM1K, GPI, PNMA2, SAMD8,
PDK4, MON1A, FN1, DNAJB4, CSPG5, ID2, NAA20, FGF21, PGAM2, CACNB1, CASP9, AR, SLC25A4, UBL5, GOT1, UBE2E2, PNPLA2, TNNT2, SP6, DNAJB6, BNIP3, CLCN1, PGAM1, ATG7, CA3,
PPARD, BPGM, TGFB1, CACTIN, PTPN1, SLC2A4, MYH1, SGCG, SEPHS2, HSPA12B, SLC10A2, RPS6KA1, PCNA, OGDH, SMPD1, BCAT2, NEDD4, CHAT, IL1RN, CRYAB, PLA2G1B, LDHAL6A, LDHB, ACTA1, ASPSCR1,
TPM2, C1D, NUTM1, GUSB, ATP1B2, NPY, PPRC1, USP28, SIX2, PSMD13, CCL2, CAPNS1, DDIT4L, PPIF, UBE2D4, PSMD4, CHKB, SLFN12, CTSH, GHR, IL1B, IRS2, PHPT1, SLC2A11, PGP,
RIN3, ABCC2, MYPN, COX6A1, PFDN5, NTF4, IMMT, ATG5, MEF2C, EEF1A1, MYL2, PRKX, UBE2E1, MKNK2, SENP3, UBE2T, PLIN3, MFN2, KIN, PLIN1, MYL4, DACH2, MYH2, GPNMB, UBE2G1,
CSRP1, FSTL3, TNNT1, AKT2, ACO2, NKRF, MANF, RAD23A, DECR1, MYL12A, POMC, PRSS21, PSMC3, ADSS2, SNTB2, UBE2E3, MYBPH, HAL, CHRNB1, MAP1LC3B, GAP43, DPM1, CPT2, GML, G6PC1,
SNTB1, RGMA, VARS1, AIFM1, EYA3, FASN, EDNRA, C3orf18, TLL1, PDXK, CAPZB, HSPA1A, ADRB2, ATF3, SSRP1, RNASEH2A, AK3, TUBB2B, JUN, SCD, QDPR, NOS1, CAPRIN2, GHRL, ALDOA,
SOD3, GSTK1, HBA1, ELF2, FAM131C, KDR, VDAC3, MLYCD, PGK1, SLC7A5, MYH7, DIABLO, HOXD8, EIF2B1, FOS, SSBP1, HOXC10, CREB3L2
